BL2601 (MED24)
Homo sapiens, Harmonizome dataset NURSA Protein Complexes

Set type: protein complex
Association: protein-protein complex associations by identification of protein in complex recovered using IP-MS
Measurement: protein complex by immuno-precipitation followed by mass spectrometry

Genes (60):
PRPF40A, RBM39, HNRNPK, MAD1L1, TUBB6, HSPA6, ACTG1, FUS, FECH, CSTF3, HSPA8, GTF2I, HSP90AA1, DNM2, TUBB4B, GRHL1, RFC2, DDX17, RAVER1, HLTF, DDX3Y, HSPA1B, HNRNPU, TUBB2A, FNBP4,
DLAT, CUL2, UBA52, PARP1, CCAR2, HSPA2, EPRS1, POLR1A, MATR3, ANLN, CCT2, ELOA, HSP90AB1, TUBA3E, RFC4, NUMA1, HNRNPM, TOP2A, TARDBP, PCBP2, XRCC6, SQSTM1, RACGAP1, PDS5A, KIF23,
EIF4A2, PCBP3, CSTF2T, KIF4A, HSPA5, TCOF1, DDX5, HCFC1, TUBB, RBM25
